Phenotype: increased circulating estrogen level
Species: Mus musculus
Database: Mouse Genome Informatics, Mammalian Phenotype annotations of single-gene genotypes
Description: greater than normal blood concentration of any substance that causes development of the female reproductive organs and secondary sexual characteristics
Identifier: MP:0003370
Synonyms: increased circulating oestrogen level
Parent terms: is a abnormal circulating estrogen level; is a increased circulating hormone level
Child terms with annotated genes: increased circulating estradiol level (17)

Genes whose perturbation gives this phenotype (1):
- Chst10 (carbohydrate sulfotransferase 10): Chst10<tm1Mifu>/Chst10<tm1Mifu> PMID:23269668

Further genes annotated to more specific terms (17):
- Clock (clock circadian regulator)
- Cmklr2 (chemerin chemokine-like receptor 2)
- Cnr1 (cannabinoid receptor 1)
- Crybb2 (crystallin, beta B2)
- Esr1 (estrogen receptor 1 (alpha))
- Gnrh1 (gonadotropin releasing hormone 1)
- Gnrhr (gonadotropin releasing hormone receptor)
- Gprc6a (G protein-coupled receptor, family C, group 6, member A)
- Hoxa5 (homeobox A5)
- Inha (inhibin alpha)
- Lhcgr (luteinizing hormone/choriogonadotropin receptor)
- Ncoa1 (nuclear receptor coactivator 1)
- Nos3 (nitric oxide synthase 3, endothelial cell)
- Nr1h3 (nuclear receptor subfamily 1, group H, member 3)
- Pappa (pregnancy-associated plasma protein A)
- Sult1e1 (sulfotransferase family 1E, member 1)
- Timp1 (tissue inhibitor of metalloproteinase 1)
